# Dbf4-dependent protein kinase complex

Organism: Gallus gallus
Source: Gene Ontology annotations
Aspect: cellular component
Evidence codes: IBA biological aspect of ancestor; IEA electronic annotation

A heterodimeric protein complex required for the activation of DNA replication origins; comprises a catalytic subunit and a regulatory subunit (in Saccharomyces, Cdc7p and Dbf4p, respectively); complexes identified in other species generally contain proteins related to the Saccharomyces proteins.

Genes annotated directly (2):
- DBF4 (DBF4 zinc finger): part of, IBA; IEA
- DBF4B (DBF4 zinc finger B): part of, IBA

Identifier: GO:0031431
Synonyms: DDK
Parent terms: is a nuclear protein-containing complex; is a serine/threonine protein kinase complex
